positive regulation of macrophage inflammatory protein 1 alpha production
Macaca mulatta, Gene Ontology annotations

Any process that activates or increases the frequency, rate, or extent of production of macrophage inflammatory protein 1 alpha.

Identifier: GO:0071642
Synonyms: positive regulation of CCL3 production; positive regulation of chemokine (C-C motif) ligand 3 production; positive regulation of MIP-1a production
Parent terms: is a positive regulation of chemokine production; is a regulation of macrophage inflammatory protein 1 alpha production
Regulates: positively regulates macrophage inflammatory protein-1 alpha production
Aspect: biological process
Evidence codes: IEA electronic annotation

Genes annotated directly (1):
- TRPV4 (transient receptor potential cation channel subfamily V member 4): involved in, IEA
